Organism: Gallus gallus
Source: Gene Ontology annotations
Aspect: molecular function
Evidence codes: IEA electronic annotation

Genes annotated directly (3):
- ATP8B1 (ATPase phospholipid transporting 8B1): enables, IEA
- ABCA4 (ATP binding cassette subfamily A member 4): enables, IEA
- ATP10D (ATPase phospholipid transporting 10D (putative)): enables, IEA

Further genes annotated to more specific terms (10):
- CDC50A (cell division cycle 50 P4-ATPase accessory subunit A)
- ATP8B2 (ATPase phospholipid transporting 8B2)
- ATP10B (ATPase phospholipid transporting 10B (putative))
- MFSD2A (major facilitator superfamily domain containing 2A)
- ABCB1LA (ATP-binding cassette, sub-family B (MDR/TAP), member 1-like A)
- ATP8A1 (ATPase phospholipid transporting 8A1)
- ATP8B4 (ATPase phospholipid transporting 8B4 (putative))
- ABCA3 (ATP binding cassette subfamily A member 3)
- ATP10A (ATPase phospholipid transporting 10A (putative))
- ATP11A (ATPase phospholipid transporting 11A)

GO term: flippase activity
Catalysis of the movement of lipids from the exoplasmic to the cytosolic leaflet of a membrane, using energy from the hydrolysis of ATP.
Identifier: GO:0140327
Synonyms: flippase activity (exoplasmic to cytosolic leaflet)
Parent terms: is a ATPase-coupled intramembrane lipid carrier activity
Child terms with annotated genes: aminophospholipid flippase activity (4); glycerophospholipid flippase activity (11); N-retinylidene-phosphatidylethanolamine flippase activity (1); glycosylceramide flippase activity (3)
